# LHX2

Organism: Homo sapiens
Source: Harmonizome dataset JASPAR Predicted Human Transcription Factor Targets 2025
Set type: transcription factor
Association: target gene-transcription factor associations predicted using known transcription factor binding site motifs
Measurement: association by computational motif search

LIM homeobox 2. This gene encodes a protein belonging to a large protein family, members of which carry the LIM domain, a unique cysteine-rich zinc-binding domain. The encoded protein may function as a transcriptional regulator. The protein can recapitulate or rescue phenotypes in Drosophila caused by a related protein, suggesting conservation of function during evolution. [provided by RefSeq, Jul 2008] (NCBI Entrez Gene Database, 9355)

Genes (895):
AKAP17A, TMEM225B, OPN1MW3, COPS2, H4C15, YY2, ITGA10, WWOX, OR4N2, OR6C6, PP2D1, API5, TUSC3, H3C7, CYP7A1, OR4K14, LRRC70, ZFAND2B, SLC25A46, OR10AG1, OR8H2, TAAR8, GPR141, ASB11, OR4K17,
CCDC152, OR4K5, AP5M1, LRIF1, DOT1L, RFPL4A, RFPL4AL1, SPRYD4, PTPRQ, HYAL4, IGSF5, TMPRSS11F, ICE1, EVI5, ZNF117, ELMOD1, ERV3-1, OR52A1, OR1Q1, LRRC69, DLGAP5, GLIPR1L2, CADPS2, UBA3, ENTHD1,
SLC38A1, TRAFD1, TAX1BP1, OR8S1, OR2L13, POSTN, CATSPERB, PITRM1, EFCAB3, LGALS9C, OR10Z1, OR9H1, KIT, ENPP4, OR2L5, SLC15A5, GMNC, FAABTP, ZMPSTE24, ZMAT4, FABP9, LRRIQ1, ZRANB1, FAM47E-STBD1, TSPAN19,
PDE8B, SLC5A12, GMNN, OR5H6, MSR1, SLITRK6, TRIM43, CCDC54, ETFRF1, HTR3E, DNAI7, CST8, PDK4, FGF12, OR4F17, GOLGA8N, DDI2, OR8U1, MRPL48, UNCX, TAAR9, PCDHGB7, OR5D3, SMIM30, PCDHB8,
SEMA3A, GNL3, PSMA7, TVP23C-CDRT4, SPATA9, MAGOHB, MMP12, INVS, CHGA, TSPAN6, DDX60L, ZNF681, TOX4, AGXT, OR6N1, TSPAN13, CYTIP, PRPS1L1, DLC1, KCTD6, ADH7, DUSP28, TAS2R10, NKAPD1, KLHL41,
HLA-DQB2, RASSF6, SALL4, SLC13A1, EIF4EBP2, ZNF519, CUBN, ANKUB1, ZBBX, KIAA0408, RGS1, OCLN, MTR, TBL1X, IFNE, OR9K2, SRI, UBN2, ZNF292, PSMC2, OR4S2, AFF1, GEMIN8, OR10G3, FBXO38,
WFDC11, OVCH2, DCAF8L2, VLDLR, INSL5, CRYGS, SEPTIN14, HEPACAM2, OMD, ANGPTL3, KRTAP22-2, OR6C3, STRIT1, PCDHA6, HFE, SOSTDC1, HINT3, KHDC4, FLCN, KCNJ13, OR2A14, FNDC7, C6orf89, CD163, ABCB1,
OR10K2, BUB1B-PAK6, DTHD1, TRIM64, KIF2B, RBM33-DT, KRT24, GABRA1, OR6Y1, CPA5, NDEL1, FCRLB, OR4C6, HECA, PCDHB14, XPOT, RPL4, SNRPN, SPRY1, TRPC1, GLMN, OR1B1, LUZP2, TRIM6-TRIM34, HTN3,
OR13G1, ALG13, PM20D2, FUNDC2, MYH15, IDO2, MACC1, SUGCT, CENPF, HESX1, LYG2, PMEL, ZNF585A, GAPT, MEP1A, KLRK1, TDO2, GJA10, TMEM244, TRIM42, XIRP2, ANKRD30B, CABS1, OR4C3, SNX24,
UMPS, OR4C13, ARHGAP15, RNLS, DGAT2L6, CWC27, LMNTD1, ERGIC3, UBE2E3, MTRFR, PEX19, WDR76, LIPI, TRAPPC3L, RIPOR1, TRIP4, PMF1-BGLAP, OR10K1, NIPSNAP3A, RRAGB, CPNE2, ETNK1, CACNG8, MFAP1, MEF2C,
PCLAF, FOXC2, NDUFA8, SCYL2, GRIA1, OR4L1, GJA8, ZNF536, GOLGA8T, OR14J1, DLX1, DEFB130A, SULT1E1, CHCHD2, MIPEP, GOLGA8H, GRID2, GOLGA8J, IL15, CRYAB, TRIM22, IFNAR1, MAPRE2, PCDHA10, SMARCAD1,
GJE1, GLB1L, NAALAD2, RGS18, VAPB, PDE6H, OR2D3, NPIPB6, IFNG, STK16, ASDURF, OR5T1, PCDHA5, RNASE7, SLITRK5, IGSF23, KLRC2, GLYAT, BTK, MPZ, SLCO2B1, AGTR2, NOX4, RPL36A, ZNF674,
STX19, FASLG, CFI, TMPRSS11B, ZCCHC8, OR5K3, BDNF, COL5A2, WASF2, RTTN, TDRKH, IFI35, NUDT19, EHHADH, CHURC1-FNTB, RARS1, RAVER2, GLRX5, ANKRD44, KRTAP2-2, PIH1D2, LRRTM3, RB1CC1, OR5AR1, WDCP,
CTR9, CMTR1, IL9, TECTB, IL38, PFKM, GNAO1, SYK, CD1E, OR5M3, PSMB1, WDR41, SRD5A3, PLCL2, NAPG, FTCDNL1, SELENOI, CHD1L, RNF133, DYRK1A, PLXNA4, FOXN3, MTMR9, OR2J1, OR52N4,
THEMIS, COBLL1, FCGR1A, APBB2, JAK2, MRPL58, HTR3B, TRIM49D2, OR2G6, OR5D16, ITPRID1, HTR4, BCAP29, PAGE5, PM20D1, SLC16A9, ZNF670, HSD3B2, PRPSAP2, PCDHGA9, UGT3A1, PRSS56, PAG1, TMEM156, ZFP69,
S1PR1, PSKH2, SCN3A, ABCA10, IL36RN, OR10A3, TRIM51G, SLC24A4, ZC3HAV1, AGR3, DBR1, TM4SF4, PCDHB6, OR9Q2, CTAGE8, POLN, HAUS3, BAZ1A, SEMA4B, UGT1A5, RSPH4A, CD40LG, TFEC, RBMXL2, ZNF708,
CSGALNACT2, ZFP37, CRB1, EPYC, DCN, EED, SAYSD1, CA1, SLC2A2, RBBP5, LRRC19, LSM6, CASP14, DTD1, USP26, RNF103-CHMP3, SOCS4, TRAT1, C1QTNF2, CETN3, NTPCR, DDX42, CEP290, LCE2C, TRPC6,
RTL8C, SUCNR1, ANKRD33, OR5AS1, AICDA, NR4A2, USP18, CTSV, OR8B12, EDN2, CXCL13, MAVS, ABCG1, EXOSC2, ACTR10, SPRR2E, CCDC28A, ZNF138, KRTAP19-4, OOSP4A, DEFB132, SLC22A7, DCPH1, HEMK2, RMND1,
CMSS1, EIF4H, ERMN, CCNG1, HLA-DMB, CDC42EP3, OR5T3, GPRC6A, UGT1A3, MYH1, OPN5, OR8J3, CXXC4, DEFB114, EYS, DEFB110, ZNF664, IQCJ, COL14A1, ACAD10, FKBP14, CASP1, KRT23, ACSS3, OR8I2,
PCDHGA7, PRKG2, DMAP1, DEFB119, SPTA1, HDAC1, CERKL, PGC, MYH4, BRD3OS, ETFBKMT, IGSF6, COL4A6, COL4A5, SMU1, GLRB, CMKLR2, LURAP1L, TAS2R9, IMMP1L, NFATC4, ACY1, RRH, TMEM176B, GLRX2,
OR2M3, DEFB107B, POLR3F, GZMH, TUT7, ERCC1, GPHRA, LYRM7, FAM204A, PCDHGA3, OR2L3, DCD, WFDC10A, CEACAM21, LEKR1, BPIFC, GPR87, SPINK14, STRADB, IQCB1, ADAM20, GYS2, MYPN, NUDCD1, CREB5,
CYLC2, FABP2, MTFP1, DSCAM, ARHGEF26, OR5I1, SLCO1B1, NEBL, GRWD1, OR4K2, HMSD, CDC73, GUCY2D, RNASEL, PLN, NME9, DUSP12, TMEM126A, ERMP1, REPIN1, AGBL5, PCDH10, RNASE3, FCRL6, GADD45A,
ALKAL2, ABCA9, PCDHGA12, LRRK2, GOLGA4, PIGB, CNGA3, DCTN6, RIPPLY2, ESR2, MRRF, SLC11A2, HEPH, MYOT, GUCA1ANB-GUCA1A, PROC, PCDHB11, ERVV-1, GLIPR1, CLCN3, MACROD2, PRRG4, BMP4, SORBS3, SYT1,
SLC18A1, OR4F6, DNASE2B, SIDT1, ZNF770, PCDHB13, GCG, IBSP, CPED1, COX7A2L, ATP13A5, OR4N4C, OR4N4, ERLN, ZNF705B, CCDC81, ROS1, KLHL15, KLHL10, STXBP3, P2RY12, SERPINA7, WNT5B, SCP2D1, MGAT4C,
BHLHE22, FAM217A, FETUB, NAXE, TMPRSS15, OR9A2, SS18L2, RBMX, AIG1, ERVW-1, PKD2L2, SEC23B, APPL1, SLC38A11, PCDHB3, OR8H1, C3AR1, AHSP, PRAMEF12, MAP3K19, GPR34, RADX, HSD17B2, UFL1, PIK3C2G,
KIAA1586, NOP56, OR10G4, ASB15, ZNF212, TMLHE, MRGPRX3, SLAMF7, SPINT4, UTP14A, G6PC2, KDM1A, PCDHB7, KCNJ3, OR10A5, SETDB2, MSANTD3-TMEFF1, AGA, SLC44A2, RNF2, ING3, NOL11, TYR, CHST12, TRHDE,
PRAMEF2, MRPL44, PLSCR4, RHBDD1, ROBO2, BBS12, ATP8B4, IARS1, CBLIF, SLC46A1, TEX46, RAB9B, GRIA4, CGNL1, KRTAP9-2, PCDHGA2, H2BC5, TMEM39B, LNX1, LECT2, TMEM125, OTOR, CC2D2B, PAICS, KRTAP9-1,
PPM1B, CDKL4, KLB, ASB4, CLEC17A, SLC9A4, ZNF124, FAM240A, FMO4, CLDN12, TRPA1, VPS72, L3MBTL1, SSU72L6, SAMD9L, CAPN7, NPVF, OR9I1, GPA33, OR5L1, GNG11, ITGAV, PCGF6, CR2, FANCC,
METTL2B, GSTA5, ASB14, NBPF19, CNTNAP2, GFRA1, CD200R1L, RNASE9, SCO1, MSRB3, MPV17L, LRRN3, FYCO1, OR8H3, OR5L2, MS4A1, LPAR4, OR2AP1, NDNF, CLPSL1, TRPM8, MFN1, FRMPD4, CD200R1, VANGL2,
DUXB, APOOL, OR7C2, SLCO1B3, NKAPL, GOLGA1, STARD3NL, DNM3, ZFHX4, PEX7, CSN1S1, HRNR, UQCRH, ABCB5, NEO1, CFAP300, SPCS2, ILDR2, CSNK2A2IP, METTL2A, DHRS2, TBX5, TSLIG3B, CLEC2D, EI24,
MMP10, EDA, DBF4B, OR10G8, OR10G7, MBNL1, GALNT17, PAQR3, CALHM6, BLID, OR2T11, PALMD, NUBP2, ITM2B, NPFFR2, GRAMD2B, SMR3A, MORN5, XRRA1, GABRR2, OR7C1, ALMS1, CNBD1, HJV, PCDHB12,
COPS3, PRKG1, DEFB112, CLDN14, DENND1C, AK5, PCDHB15, OR4M2B, DEFB106A, NFAT5, RXFP2, OR11H7, ARHGAP11B, HECTD2, SERF1B, PCDHGC4, OR4Q2, TRPS1, OSTN, WWTR1, MAGED2, MIURF, DPYD, OR10A7, DEFB130B,
OR8B3, COLEC10, ARHGAP9, IL22RA2, CD101, OPN3, OOSP1, SLC35G1, TTC39C, OR7A5, IZUMO3, RAPGEF3, SEC24C, PRR27, TCERG1, OR1C1, MC2R, OR4A47, CFAP73, CENPW, SGCG, OTOL1, DORIP1, GTPBP1, GFRAL,
GSTA2, CLCN5, RYR1, SERF1A, GNAS, OR2G3, FAM216A, NMUR2, CCNJ, ERC2, CRNKL1, EPGN, IL33R, OR2T33, SMIM17, CLEC1B, PCDHGA4, ERG, SCN1A, SEC61A1, MEPE, FBXW10B, LOC101928965, TRIM55, BTN3A1,
OR5A2, CDKAL1, FPGT-TNNI3K, IL18R1, STK31, GMPR2, C1QTNF9, RBM10, TACC1, NOD2, SPARCL1, SLMAP, OR11H4, ADAM32, BTN3A3, RPS6KA6, KCNK18, RTF2, DNA2, TRDMT1, YIPF4, GPX3, IFNA10, AGR2, TRPC5OS,
ESM1, KCTD3, ZNF175, THUMPD2, TNRC18, MMP1, PCYT1B, STK26, ARLN, KCNAB2, ERCC6L2, LIMS1, KCNH8, ADRA1B, METTL17, ZNF30, CDK14, STK32A, DDX18, COMMD10

Link: https://ncbi.nlm.nih.gov/gene/9355
